Organism: Homo sapiens
Source: GenCC gene-disease validity submissions

Genes (1):
- UMOD (uromodulin): definitive (autosomal dominant, Laboratory for Molecular Medicine)

Disease: glomerulocystic kidney disease with hyperuricemia and isosthenuria
Identifier: MONDO:0012356
